Organism: Homo sapiens
Source: Probes & Drugs

Targets (4):
- CCND1 (cyclin D1): biochemical pActivity 8.2
- CCND3 (cyclin D3): biochemical pActivity 7.8
- CDK4 (cyclin dependent kinase 4): biochemical pActivity 8.2
- CDK6 (cyclin dependent kinase 6): biochemical pActivity 7.8

Compound: PD141960
